microRNA set: interleukin-1 binding (GO:0019966)
Species: Mus musculus
Database: miEAA, GO Annotations indirect mature

microRNAs (4):
mmu-miR-135b-5p, mmu-miR-205-5p, mmu-miR-324-3p, mmu-miR-703
